Module: M15.64 Interferon
Species: Homo sapiens
Database: BloodGen3 blood transcription modules
Module aggregate: A28
Method: co-expression across 16 blood transcriptome conditions

Genes (21):
TRANK1 TRIM56 ISG20 H2AJ RHBDF2 APOL2 ADRA1D TNFSF13B PSMB9 NEXN DYNLT1 APOBR COP1 TYMP CCR1 KIAA0319L C1GALT1 ACOT9 SP100 UNC93B1 TRIM38
